ATP-dependent RNA helicase activity (GO:0004004)
Saccharomyces cerevisiae, YeastEnrichr library GO Molecular Function 2018

Set type: genes annotated to a Gene Ontology molecular function

Genes (40):
- AIR2 (TRAMP complex RNA-binding subunit)
- BRR2 (ATP-dependent RNA helicase BRR2)
- DBP10 (ATP-dependent RNA helicase DBP10)
- DBP2 (DEAD-box ATP-dependent RNA helicase DBP2)
- DBP3 (RNA-dependent ATPase DBP3)
- DBP6 (putative ATP-dependent RNA helicase DBP6)
- DBP7 (putative ATP-dependent RNA helicase)
- DBP8 (ATP-dependent RNA helicase DBP8)
- DBP9 (ATP-dependent DNA/RNA helicase)
- DED1 (DEAD-box ATP-dependent RNA helicase DED1)
- DHH1 (DExD/H-box ATP-dependent RNA helicase DHH1)
- DHR2 (RNA helicase)
- DRS1 (putative ATP-dependent RNA helicase)
- ECM16 (ATP-dependent RNA helicase ECM16)
- ECM32 (RNA helicase)
- FAL1 (ATP-dependent RNA helicase FAL1)
- HAS1 (ATP-dependent RNA helicase HAS1)
- HCA4 (RNA-dependent ATPase HCA4)
- MAK5 (ATP-dependent RNA helicase)
- MRH4 (ATP-dependent RNA helicase)
- MSS116 (ATP-dependent RNA helicase)
- MTR4 (ATP-dependent RNA helicase MTR4)
- NAM7 (ATP-dependent RNA helicase NAM7)
- PAP2 (non-canonical poly(A) polymerase PAP2)
- PRP16 (DEAH-box RNA helicase PRP16)
- PRP2 (DEAH-box RNA-dependent ATPase PRP2)
- PRP22 (DEAH-box ATP-dependent RNA helicase PRP22)
- PRP28 (mRNA splicing protein PRP28)
- PRP43 (DEAH-box ATP-dependent RNA helicase PRP43)
- ROK1 (RNA-dependent ATPase ROK1)
- RRP3 (RNA-dependent ATPase RRP3)
- SEN1 (DNA/RNA helicase SEN1)
- SKI2 (SKI complex RNA helicase subunit SKI2)
- SPB4 (ATP-dependent RNA helicase SPB4)
- SPP382 (mRNA splicing protein SPP382)
- SUB2 (ATP-dependent RNA helicase SUB2)
- SUV3 (ATP-dependent RNA helicase SUV3)
- TIF1 (translation initiation factor eIF4A)
- TIF2 (translation initiation factor eIF4A)
- YLR419W (RNA helicase)
